Organism: Rattus norvegicus
Source: Gene Ontology annotations
Aspect: biological process
Evidence codes: IMP mutant phenotype

Genes annotated directly (2):
- Crhr2 (corticotropin releasing hormone receptor 2): involved in, IMP PMID:21277852
- Npsr1 (neuropeptide S receptor 1): involved in, IMP PMID:21708257

GO term: negative regulation of defecation
Any process that stops, prevents or reduces the frequency, rate or extent of defecation.
Identifier: GO:2000293
Parent terms: is a negative regulation of secretion; is a negative regulation of digestive system process; is a regulation of defecation
Regulates: negatively regulates defecation
